# positive regulation of endodermal cell differentiation

Organism: Mus musculus
Source: Gene Ontology annotations
Aspect: biological process
Evidence codes: IEA electronic annotation; ISO sequence orthology

Any process that activates or increases the frequency, rate or extent of endodermal cell differentiation.

Genes annotated directly (1):
- Macroh2a1 (macroH2A.1 histone): involved in, IEA; ISO

Identifier: GO:1903226
Synonyms: positive regulation of endoderm cell differentiation; up regulation of endoderm cell differentiation; up regulation of endodermal cell differentiation; up-regulation of endoderm cell differentiation; up-regulation of endodermal cell differentiation; upregulation of endoderm cell differentiation
Parent terms: is a positive regulation of cell differentiation; is a regulation of endodermal cell differentiation
Regulates: positively regulates endodermal cell differentiation
